Organism: Homo sapiens
Source: CellMarker 2.0
Tissue: Gall bladder
Condition: Gallbladder cancer

Marker genes (4):
- NANOG (Nanog homeobox): review (PMID 25940879)
- PROM1 (prominin 1): reported as CD133; review (PMID 25940879)
- Nestin: review (PMID 25940879)
- POU5F1 (POU class 5 homeobox 1): reported as OCT4; review (PMID 25940879)

Cell type: Cancer stem cell, Gall bladder, Gallbladder cancer
Papers: Nestin as a marker of cancer stem cells. Cancer science 2015 (PMID 25940879)
